# glucuronosyl-N-acetylglucosaminyl-proteoglycan 4-alpha-N-acetylglucosaminyltransferase activity

Organism: Caenorhabditis elegans
Source: Gene Ontology annotations
Aspect: molecular function
Evidence codes: EXP inferred from experiment; IEA electronic annotation

Catalysis of the reaction: 3-O-{[(1->4)-beta-D-GlcA-(1->4)-alpha-D-GlcNAc](n)-(1->4)-beta-D-GlcA-(1->3)-beta-D-Gal-(1->3)-beta-D-Gal-(1->4)-beta-D-Xyl}-L-seryl-[protein] + UDP-N-acetyl-alpha-D-glucosamine = 3-O-{alpha-D-GlcNAc-[(1->4)-beta-D-GlcA-(1->4)-alpha-D-GlcNAc](n)-(1->4)-beta-D-GlcA-(1->3)-beta-D-Gal-(1->3)-beta-D-Gal-(1->4)-beta-D-Xyl}-L-seryl-[protein] + H+ + UDP.

Genes annotated directly (1):
- rib-2 (Exostosin-like-3 homolog): enables, EXP PMID:11121397; EXP PMID:17237233; IEA

Identifier: GO:0050508
Synonyms: glucuronosyl-N-acetylglucosaminyl-proteoglycan 4-a-N-acetylglucosaminyltransferase activity
Parent terms: is a acetylglucosaminyltransferase activity
